# LNCaP clone FGC

Organism: Homo sapiens
Source: Enrichr library DepMap WG CRISPR Screens Sanger CellLines 2019
Set type: genes whose CRISPR knockout reduces the fitness of a cancer cell line
Resource: https://depmap.org/

Genes (187):
AGL, AMD1, AP3S1, AR, ARHGAP11A, ARID2, BAK1, BAP1, BARD1, BNIP3, BTAF1, C19orf53, C7orf25, CAD, CD46, CDAN1, CDIN1, CDK4, CENATAC, CEP192, CHCHD3, CLASRP, CMTR2, CNTNAP3B, COQ4,
COX20, COXFA4, CRLS1, CTAGE9, CTDNEP1, DAP, DAZAP1, DDX19A, DEFB103A, DEFB104B, DIDO1, DIS3, DNAJC11, DNAJC19, DNM1L, DPY30, DROSHA, DSTN, EED, EEF1G, EIF3H, EIF3L, EIF4G1, EZH2, FAM133B,
FAM25A, FAR2, FNTB, FOXA1, G6PD, GABPB1, GAR1, GCSH, GFPT1, GOLGA6B, GOLT1B, GPX4, GTF2IRD2B, H2AC12, H2AC19, H2AC20, H3C15, HMGN1, HNRNPM, HOXB13, HSBP1, HSCB, HSPD1, IFNA21, IFNA4,
ING3, ISCA2, KANSL1, KAT7, KATNB1, KDM2A, KMT2D, KRABD4, KRTAP5-8, KRTAP9-2, KRTAP9-6, LGALS9C, MAP1LC3B, MAP2K4, MATR3, MCTS1, MDM2, MDM4, MED19, MED24, METAP1, METAP2, MIB1, MIS18BP1, MLST8,
MPHOSPH6, MRGBP, MRPL10, MRPL45, MRPL48, MTRF1L, NAMPT, NELFA, NKX3-1, NMT1, NOL11, NOLC1, NOP9, NSFL1C, NSMCE2, PAICS, PARL, PDCD5, PDZD9, PIGY, PINX1, POTEG, PPIL1, PPM1D, PPP1R15B,
PPP2CA, PTMS, PTPN20, RAB10, RCOR1, RFK, RGS13, RICTOR, RMI1, RPL22L1, RPP25L, RTTN, SAFB, SASS6, SINHCAF, SKP2, SLC2A1, SLC7A1, SMG7, SMS, SNAP23, SNX6, STAG2, STXBP3, SUCLA2,
SUGT1, SUMO2, SUZ12, SVIP, TBX3, TFAP2C, THG1L, TOMM20, TRIM48, TTF1, TUBE1, UBE2H, UBE2Q1, UBP1, UGT1A5, USP7, VCF2, VCX2, VEZF1, WDR26, WDR46, WDR48, WDR62, XRCC2, XRCC3,
YPEL5, YWHAE, YY1, ZNF217, ZNF431, ZNF443, ZNF484, ZNF574, ZNF593, ZNF705D, ZNF91, ZNF98
